Phenotype: Decreased CSF protein concentration
Species: Homo sapiens
Database: Human Phenotype Ontology gene annotations
Description: CSF total protein level is below the lower limit of normal.
Identifier: HP:0025457
Synonyms: Decreased cerebrospinal fluid total protein; Decreased CSF protein; Hypoproteinorrhachia; Low CSF total protein
Parent terms: is a Abnormal CSF protein concentration

Genes with this phenotype in their diseases (1):
- NGLY1 (N-glycanase 1): Alacrimia-choreoathetosis-liver dysfunction syndrome (ORPHA:404454, frequent)
